Organism: Gallus gallus
Source: Gene Ontology annotations
Aspect: biological process
Evidence codes: IBA biological aspect of ancestor; IEA electronic annotation; ISS sequence or structural similarity

Genes annotated directly (5):
- CLU (clusterin): involved in, IBA; IEA
- CSNK1E (casein kinase 1 epsilon): involved in, ISS; IBA
- PABIR1 (PABIR family member 3): involved in, ISS; IBA
- DET1 (de-etiolated homolog 1 (Arabidopsis)): involved in, IBA; IEA
- TRIB1 (tribbles pseudokinase 1): involved in, IBA; IEA

Genes annotated directly: involved in, IBA (5):
AXIN1, AXIN2, CSNK1D, DDA1, PABIR2

Genes annotated directly: involved in, IEA (29):
CBFA2T3, DAB2, DDRGK1, DVL1, FBXW8, GLTSCR2, LRRK2, MDM2, NUB1, PAQR3, PARK2, PLK1, PLK3, PRICKLE1, PSEN1, PSMD10, RACK1, RAD23A, RBX1, RCHY1, RFWD2, SH3RF2, SIRT1, SIRT2, SOCS4,
SOCS5, STUB1, USP5, ZER1

Further genes annotated to more specific terms (4):
- FZR1 (fizzy/cell division cycle 20 related 1)
- CDC20B (cell division cycle 20B)
- CCDC6 (coiled-coil domain containing 6)
- MTOR (mechanistic target of rapamycin)

GO term: positive regulation of proteasomal ubiquitin-dependent protein catabolic process
Any process that activates or increases the frequency, rate or extent of the breakdown of a protein or peptide by hydrolysis of its peptide bonds, initiated by the covalent attachment of ubiquitin, and mediated by the proteasome.
Identifier: GO:0032436
Synonyms: up regulation of proteasomal ubiquitin-dependent protein catabolic process; up-regulation of proteasomal ubiquitin-dependent protein catabolic process; upregulation of proteasomal ubiquitin-dependent protein catabolic process
Parent terms: is a regulation of proteasomal ubiquitin-dependent protein catabolic process; is a positive regulation of proteasomal protein catabolic process; is a positive regulation of ubiquitin-dependent protein catabolic process
Regulates: positively regulates proteasome-mediated ubiquitin-dependent protein catabolic process
Child terms with annotated genes: positive regulation of SCF-dependent proteasomal ubiquitin-dependent catabolic process (2); positive regulation of anaphase-promoting complex-dependent catabolic process (2)
